List of genes downregulated atleast 2fold in d16IC tumors
Homo sapiens, Enrichr library Enrichr Users Contributed Lists 2020

Set type: gene lists contributed by users
Resource: https://maayanlab.cloud/Enrichr

Genes (667):
ABCA7, ACAP1, ACE, ACKR3, ACTA1, ACTA2, ADAM19, ADAM8, ADAMTS1, ADAMTS15, ADAMTS2, ADAMTS4, ADAMTS5, ADAMTS7, ADAMTS9, ADAMTSL4, ADAP2, ADAT3, ADCY3, ADCY4, ADCY5, ADCY7, AEBP1, AGPAT4, AGRN,
AHDC1, AHR, AJUBA, ALOX5AP, AMPD2, AMPD3, ANGPTL2, ANKRD23, ANTXR1, ANTXR2, ANXA1, ANXA8, ANXA8L1, AOC3, AP1S2, APBB1IP, APLN, APLNR, APLP1, APOBR, APOE, ARC, ARHGAP9, ARHGEF10L, ARID3A,
ARMCX4, ASAP1, ASB2, ASPRV1, ATP1A3, ATP1B2, ATP2A1, AXL, B3GNT3, B3GNT9, B4GALT3, B4GALT5, BASP1, BAZ1A, BDH1, BGN, BMP1, BOK, BSPRY, BTBD19, BTG2, C1QTNF1, C1QTNF3, C1QTNF6, C3,
C3AR1, C4A, C4B, C4B_2, C5AR1, CARD10, CBLB, CCDC141, CCDC88B, CCL8, CCR1, CCR2, CD109, CD248, CD300A, CD300LF, CD33, CD37, CD44, CD53, CD68, CD84, CDH11, CDH3, CDKN2A,
CDYL2, CEBPA, CEP170, CEP85, CERK, CFH, CFP, CHST11, CHST2, CKB, CLDN5, CLEC10A, CLEC3B, CLIC4, CLMP, CNN2, CNP, CNTFR, COL12A1, COL16A1, COL18A1, COL1A1, COL1A2, COL25A1, COL2A1,
COL3A1, COL5A1, COL5A2, COL5A3, COL6A1, COL6A2, COL6A3, COL7A1, COL8A1, COLEC12, CORO1A, CORO2B, CP, CPXM1, CPXM2, CSF1R, CSF2RB, CSF3R, CSN1S1, CSN2, CTSE, CTSK, CXCL14, CXCL9, CYBA,
CYP1B1, CYP4B1, CYTH4, CYTIP, DAB2, DACT1, DAGLA, DDIT4, DDR2, DES, DKK3, DMPK, DNM1, DOCK2, DOK3, DPT, DRAM1, DSE, DVL1, DVL1P1, DYSF, EBF1, ECE1, ECM1, ECSCR,
EDIL3, EFNA5, EGR2, EGR3, EHBP1L1, EHD2, ELF3, ELF4, EMILIN1, EMILIN2, EMP1, EMP2, EMP3, ENC1, ENO3, ENPP4, EVL, F13A1, F2RL1, FADS3, FAM107B, FAM20C, FAM43A, FAM53B, FAM78A,
FBLN1, FBLN2, FBN1, FCER1G, FCGR2A, FCGR2B, FCGR2C, FERMT3, FES, FGD3, FHL1, FHL2, FHL3, FIBIN, FILIP1L, FJX1, FLNA, FLNC, FLT1, FMNL1, FN1, FNDC1, FOLR2, FOLR3, FRMD4A,
FSCN1, FXYD5, FZD4, GADD45G, GAS7, GCH1, GCNT2, GCNT4, GDA, GJA1, GMPR, GNG11, GPC1, GPD1, GPN2, GPNMB, GPR153, GPR35, GPSM3, GPX3, GSDMD, GSN, GSTO1, HAL, HBEGF,
HDAC7, HIC1, HK3, HMCN2, HMGA1, HOXD8, HP, HPGDS, HPR, HPSE, HSPA1B, HSPB6, HSPB8, HSPG2, HSPH1, HTRA1, HTRA3, ICAM1, ID1, IFFO2, IGF1R, IGFBP2, IGKC, IGSF10, IKBKE,
IL1R1, IL33, IL3RA, INPP5D, IRF2BP2, IRF5, ISG15, ISG20, ISLR, ISYNA1, ITGA2, ITGA3, ITGA5, ITGA7, ITGAL, ITGAM, ITGB2, JAG2, JUN, KCNA7, KCNAB2, KCTD12, KCTD17, KDELR3, KIF26B,
KLF2, KLF4, KLF7, KLHL5, KRT14, KRT5, KRT7, LACTB, LAMB1, LAMB3, LAMC2, LAPTM5, LAYN, LDB3, LFNG, LGALS1, LGALS3, LGALS7, LGALS7B, LGALS9, LGALS9B, LGALS9C, LGMN, LHFPL2, LIF,
LIPA, LIX1L, LMNA, LOX, LOXL1, LOXL2, LPL, LRP1, LRP3, LRP8, LRRC15, LRRC25, LSP1, LTBP1, LTF, LUZP1, LY75, LY75-CD302, LYL1, LYPD3, MAF, MAN2A2, MAP1B, MAP3K14, MAP4,
MAP7D1, MARCKS, MARCKSL1, MARK1, MARVELD1, MAST2, MAST4, MATN2, MB, MEF2C, MEG3, MEX3B, MFAP4, MICAL2, MICOS10-NBL1, MISP, MMP11, MMP12, MMP14, MMP19, MMP2, MN1, MOXD1, MPDZ, MRC1,
MRC2, MSANTD3-TMEFF1, MSN, MSR1, MUC1, MXRA8, MYBPC2, MYH4, MYO1F, MYO1G, MYOF, NAV1, NBL1, NCF1, NCF1B, NCF1C, NCF2, NCF4, NCKAP1L, NCMAP, NDRG1, NFAM1, NFATC1, NFATC4, NFE2L3,
NFIL3, NID1, NKD2, NOC2L, NOTCH1, NPL, NPR1, NRP2, NRROS, NT5E, NTRK2, NUAK1, NUAK2, NXN, OAS2, OLFM1, OLFML2B, OSBPL3, P4HA2, P4HA3, PALLD, PAMR1, PARP14, PARP3, PARP8,
PCBP4, PCED1B, PCOLCE, PCSK5, PCSK6, PDE3B, PDE4A, PDE7A, PDE8A, PDGFB, PDGFRA, PDGFRL, PDLIM3, PDLIM4, PDLIM5, PDLIM7, PDPN, PERM1, PFKFB4, PGD, PHC2, PHLDA3, PHLDB2, PI16, PIK3CD,
PIK3R5, PKP1, PLA1A, PLA2G15, PLA2G7, PLAC8, PLAT, PLAU, PLAUR, PLBD1, PLCD3, PLCG2, PLCL2, PLEK, PLEKHA4, PLEKHB2, PLEKHG2, PLEKHO1, PLEKHS1, PLIN4, PLK3, PLTP, PLXNA1, PLXNC1, PODN,
POSTN, POU2F2, PPM1J, PPP1R18, PRKD1, PROB1, PRODH, PRRX1, PRRX2, PRSS22, PRSS23, PRUNE2, PTAFR, PTGER2, PTGER4, PTGES, PTPRC, PTPRS, PVR, RAB11FIP5, RAB32, RAB3IL1, RAC2, RARA, RARRES2,
RASA4, RASA4B, RASSF4, RCC1, RCN3, RCOR2, REM2, RERG, RGS16, RIN1, RIN3, RINL, RIPK3, RNASE4, RNASEL, RNF150, RNF19B, RUNX3, S100A14, SACK1G, SASH3, SBSN, SCARA3, SCARF2, SCN1B,
SCUBE1, SCX, SDC1, SEMA3F, SEMA3G, SEMA6B, SEMA7A, SERPINE1, SERPINE2, SERPINF1, SERPING1, SESN2, SFN, SFRP2, SH2D5, SH3BP2, SH3PXD2B, SHANK3, SHC2, SIGLEC1, SIGLEC24P, SIGLEC6, SIGLECL1, SLC12A4, SLC16A1,
SLC16A3, SLC16A6, SLC1A4, SLC1A5, SLC2A1, SLC2A4, SLC2A9, SLC30A2, SLC35F1, SLC37A2, SLC38A3, SLC41A2, SLC6A15, SLC6A6, SLC7A2, SLC7A5, SLC7A6, SLCO3A1, SLFN5, SLIT2, SLIT3, SLPI, SMIM3, SMOX, SNAI1,
SNED1, SNX20, SOCS3, SOX17, SP100, SPACA6, SPARC, SPI1, SPN, SPON1, SPP1, SPSB1, SRGN, SRL, SRPX, SRPX2, SSC5D, STAB1, STARD8, STEAP3, STOM, STX1A, SULF1, SVEP1, SYK,
SYNM, SYNPO, TACC2, TACSTD2, TAGLN, TAGLN2, TBX15, TCF7, TEK, TFPI, TGFBI, THBD, THBS2, THEMIS2, THRSP, THSD4, THY1, TIMP1, TIMP2, TIMP3, TINAGL1, TIPE2, TM6SF1, TMEFF1, TMEM106A,
TMEM44, TMPRSS4, TNC, TNFAIP2, TNFRSF11B, TNFRSF12A, TNNT3, TNS4, TNXA, TNXB, TOR3A, TPM2, TRIM16, TRIM16L, TRIM47, TRPM6, TRPV2, TTC39B, TTLL7, TUBA1A, TUBB2B, TUBB6, TWIST1, UBR4, UPP1,
VAV1, VCAN, VDR, VEGFC, VGLL3, VWA1, VWF, WFDC2, WFDC3, WHRN, WNT7B, WNT9A, ZDHHC12, ZDHHC14, ZEB2, ZMYND15, ZYX
